# GO0001750 photoreceptor outer segment

Organism: Homo sapiens
Source: miEAA, miRWalk GO mature

microRNAs (55):
- hsa-let-7a-5p
- hsa-let-7b-5p
- hsa-let-7c-5p
- hsa-let-7e-5p
- hsa-miR-1-3p
- hsa-miR-101-3p
- hsa-miR-103a-3p
- hsa-miR-106a-5p
- hsa-miR-10a-5p
- hsa-miR-124-3p
- hsa-miR-1301-3p
- hsa-miR-132-3p
- hsa-miR-142-3p
- hsa-miR-146b-5p
- hsa-miR-149-5p
- hsa-miR-16-5p
- hsa-miR-17-3p
- hsa-miR-17-5p
- hsa-miR-186-5p
- hsa-miR-18a-3p
- hsa-miR-192-5p
- hsa-miR-193b-3p
- hsa-miR-196a-5p
- hsa-miR-196b-5p
- hsa-miR-215-5p
- hsa-miR-23b-3p
- hsa-miR-24-2-5p
- hsa-miR-24-3p
- hsa-miR-26a-5p
- hsa-miR-26b-5p
- hsa-miR-28-3p
- hsa-miR-296-3p
- hsa-miR-320a-3p
- hsa-miR-320c
- hsa-miR-335-5p
- hsa-miR-361-5p
- hsa-miR-375-3p
- hsa-miR-378a-3p
- hsa-miR-378a-5p
- hsa-miR-423-5p
- hsa-miR-484
- hsa-miR-505-3p
- hsa-miR-550a-5p
- hsa-miR-589-3p
- hsa-miR-615-3p
- hsa-miR-708-5p
- hsa-miR-744-5p
- hsa-miR-760
- hsa-miR-766-3p
- hsa-miR-9-5p
- hsa-miR-92a-3p
- hsa-miR-92b-3p
- hsa-miR-96-5p
- hsa-miR-98-5p
- hsa-miR-99b-3p
